Organism: Homo sapiens
Source: Harmonizome dataset DISEASES Text-mining Gene-Disease Association Evidence Scores 2025
Set type: disease
Association: gene-disease associations from automated text-mining of biomedical literature
Measurement: association by text-mining

Genes (271):
CBS, MMACHC, MMADHC, MTHFR, LMBRD1, MTR, MMAA, MTRR, CTH, BHMT, MAT1A, ABCD4, MMUT, AHCY, MMAB, MPST, CD320, GNMT, FBN1, SUOX, ADAMTSL4, TCN2, DGKE, MCEE, CBL,
HMGCL, TCN1, PAH, SERPINC1, HADHA, PCCA, THAP11, PCCB, ADSL, ADAMTS10, MSRB2, ACADVL, MARS2, ACAD8, MARS1, GAMT, MTHFD1, SQOR, CDO1, GCDH, THBD, ETHE1, LTBP2, OTC, QDPR,
F2, PEMT, HADH, ADK, MAT2A, CSAD, AMN, ADAMTS17, CFH, ADAMTS13, DHFR, OAT, CFHR1, CPT2, CHDH, CFHR3, SLC25A13, CUBN, FAH, CD46, AHCYL2, DHFR2, CFB, CPS1, CDCP2,
NAGS, ACADM, INF2, LTBP3, TYR, BCKDHB, PLG, TST, SLC6A8, LMBR1L, ETFDH, CBLIF, TXN, NDUFV3, PRDX1, ALB, BCKDHA, APOE, ELN, SHMT1, SLC7A7, MTHFS, CCDC163, MOCS1, SLC22A5,
GALC, PON1, F3, CFI, VWF, NOS3, GPX3, ZNF143, MAT2B, PDE9A, SLC2A10, AHCYL1, P3H2, PLAT, DAO, BTD, GPX7, GLA, GPX6, GPX8, GPX5, CPAMD8, NDOR1, GPX2, CRYAA,
PNPO, DDAH2, MT1E, DNMT1, INS, COL4A1, FLCN, IL6, IMPDH2, OXA1L, KIAA0408, SLC6A12, SHMT2, DYRK1A, DNAJC12, SMN2, MCCC2, ETFA, ALDH7A1, BLVRB, GCSH, NPC2, SMN1, DDAH1, AARS2,
SUCLA2, GADL1, APOA1, HLCS, COL3A1, ABCC6, SMAD9, BHMT2, ALAS1, ALAS2, MCCC1, ALAD, DLD, ACSF3, TYMS, PRRX2, FOLR1, GAPDH, TNF, GLDC, DARS2, SLC37A1, KCTD3, BCKDK, FECH,
F7, ASS1, OPLAH, HMOX1, SARDH, MBD5, CLYBL, ACADSB, GATM, PRELID2, CKM, PKNOX1, SERPIND1, CKMT2, CKMT1B, PKM, CKB, NAXE, CFC1B, AKAP13, SLC7A9, FLAD1, MRPL39, NOTCH3, CYCS,
GCSAML, APOB, CYP21A2, PDXK, IL1B, FRMPD4, DNMT3A, PC, FBN2, CFTR, SLC2A1, ABCA4, SLC19A3, SLC6A6, CRP, CAPSL, FGF21, SERPINE1, COL4A5, IMPDH1, ETFB, F13B, AMT, FASTKD3, APOA4,
VCAM1, LDLR, PSPH, SERAC1, VSX2, SLC25A20, GPT, G6PD, MRPS34, C3, KEAP1, ABCG1, ATP7B, C6orf58, POLR3A, TTR, MLYCD, NOX4, BARX1, ACADS, AOX1, MAP2K5-DT, LOX, BGLAP, L2HGDH,
SUCLG1, SLC38A8, HP, GSR, U2AF1, UBASH3A, NPC1, PXDN, COMT, NFE2L2, HCFC1, ACTB, PXDNL, POLG, GJB2, SCD, DMGDH, PPOX, RUNX2, DNMT3B, SLC25A15

Set: Homocystinuria
An amino acid metabolic disorder that involves an accumulation of homocysteine in the serum and an increased excretion of homocysteine in the urine. (Human Disease Ontology, DOID_9263)
